Cell type: Beta cells, Pancreas
Species: Homo sapiens
Database: singleCellBase
Subtypes: Beta-cells sub1; Beta-cells sub2; Beta-cells sub3
Papers: Pseudotime Ordering of Single Human beta-Cells Reveals States of Insulin Production and Unfolded Protein Response | A Human Pluripotent Stem Cell-based Platform to Study SARS-CoV-2 Tropism and Model Virus Infection in Human Cells and Organoids | Immune-evasive Human islet-like organoids ameliorate diabetes
Tissue: Pancreas

Markers, PMID 29950394 (18):
ABHD3 ACTB ACTG1 ASCL2 CLU FFAR4 FXYD2 NPTX2 PPP1R1A PRSS23 RBP4 SCGB2A1 SCGN TAGLN2 TMED6 TTR TUBA4A TUBB2A

Markers, PMID 29950394 (33):
SCG2, ID3, PAM, RGS16, RBP1, FOS, MLLT11, CDKN1A, SEC11C, ID1, AP3B1, NPY, MEG3, PEMT, GS, IAPP, JUNB, STMN2, BTG2, RPL6, RASD1, GPX3, MALAT1, NENF, TFF3,
RPS4X, PCP4, DEPP1, SPP1, SIX3, IGFBP5, CDKN1C, NEAT1

Markers, PMID 29950394 (16):
- ASB9 (ankyrin repeat and SOCS box containing 9)
- CHGA (chromogranin A)
- CHGB (chromogranin B)
- CKB (creatine kinase B)
- CPE (carboxypeptidase E)
- DLK1 (delta like non-canonical Notch ligand 1)
- IGFBP7 (insulin like growth factor binding protein 7)
- INS (insulin)
- LAMP1 (lysosome associated membrane protein 1)
- MT-RNR1 (mitochondrially encoded 12S RNA)
- MT-RNR2 (mitochondrially encoded 16S RNA)
- MT2A (metallothionein 2A)
- PRSS1 (serine protease 1)
- REG1A (regenerating family member 1 alpha)
- REG1B (regenerating family member 1 beta)
- TIMP1 (TIMP metallopeptidase inhibitor 1)

Markers, PMID 32579880 (1):
INS

Markers, PMID 32814902 (7):
- GCK (glucokinase)
- ISL1 (ISL LIM homeobox 1)
- NEUROD1 (neuronal differentiation 1)
- NKX6-1 (NK6 homeobox 1)
- PDX1 (pancreatic and duodenal homeobox 1)
- RFX6 (regulatory factor X6)
- SYT4 (synaptotagmin 4)
